siderophore-iron import into cell
Candida albicans SC5314, Gene Ontology annotations

A process in which iron (Fe3+) is solubilized by ferric iron-specific chelators, known as siderophores is imported into the cell by transmembrane transport or endocytosis.

Identifier: GO:0033214
Synonyms: iron assimilation by chelation and transport
Parent terms: is a import into cell; is a siderophore-dependent iron import pathway; is a iron coordination entity transport
Child terms with annotated genes: ferric-hydroxamate import into cell (1)
Aspect: biological process
Evidence codes: IEA electronic annotation

Genes annotated directly (1):
- SIT1 (siderophore transporter): acts upstream of or within, IEA
